Organism: Homo sapiens
Source: Enrichr library Virus-Host PPI P-HIPSTer 2020
Set type: human proteins that interact, or are predicted to interact, with a virus or viral protein
Resource: http://phipster.org/

Genes (60):
- EZR (ezrin)
- ARHGEF4 (Rho guanine nucleotide exchange factor 4)
- ZNF155 (zinc finger protein 155)
- B2M (beta-2-microglobulin)
- RBL2 (RB transcriptional corepressor like 2)
- CCNB1 (cyclin B1)
- GLIS3 (GLIS family zinc finger 3)
- SRC (SRC proto-oncogene, non-receptor tyrosine kinase)
- VCAM1 (vascular cell adhesion molecule 1)
- PFAS (phosphoribosylformylglycinamidine synthase)
- PCBP2 (poly(rC) binding protein 2)
- SQSTM1 (sequestosome 1)
- SUMO2 (small ubiquitin like modifier 2)
- ZNF883 (zinc finger protein 883)
- PRRC2C (proline rich coiled-coil 2C)
- APP (amyloid beta precursor protein)
- CD8A (CD8 subunit alpha)
- ZNF835 (zinc finger protein 835)
- DPPA5 (developmental pluripotency associated 5)
- RAD23B (RAD23 nucleotide excision repair protein B)
- GRB2 (growth factor receptor bound protein 2)
- PCBP1 (poly(rC) binding protein 1)
- SRP14 (signal recognition particle 14)
- ZNF621 (zinc finger protein 621)
- CHAMP1 (chromosome alignment maintaining phosphoprotein 1)
- SUMO1 (small ubiquitin like modifier 1)
- UBC (ubiquitin C)
- STAT1 (signal transducer and activator of transcription 1)
- GATA3 (GATA binding protein 3)
- EEF1D (eukaryotic translation elongation factor 1 delta)
- OOEP (oocyte expressed protein)
- ZNF425 (zinc finger protein 425)
- EGR1 (early growth response 1)
- TRIM28 (tripartite motif containing 28)
- RB1 (RB transcriptional corepressor 1)
- CSNK2A1 (casein kinase 2 alpha 1)
- TARS1 (threonyl-tRNA synthetase 1)
- FN1 (fibronectin 1)
- LILRB1 (leukocyte immunoglobulin like receptor B1)
- EGFR (epidermal growth factor receptor)
- ITGA4 (integrin subunit alpha 4)
- UNG (uracil DNA glycosylase)
- ELAVL1 (ELAV like RNA binding protein 1)
- ZNF37A (zinc finger protein 37A)
- ZNF788P (zinc finger family member 788, pseudogene)
- UBD (ubiquitin like modifier D)
- HNRNPK (heterogeneous nuclear ribonucleoprotein K)
- STAT3 (signal transducer and activator of transcription 3)
- VARS1 (valyl-tRNA synthetase 1)
- RBL1 (RB transcriptional corepressor like 1)
- BRCA1 (BRCA1 DNA repair associated)
- SMAD3 (SMAD family member 3)
- IGF2BP3 (insulin like growth factor 2 mRNA binding protein 3)
- IGF2BP1 (insulin like growth factor 2 mRNA binding protein 1)
- IPCEF1 (interaction protein for cytohesin exchange factors 1)
- TP53 (tumor protein p53)
- HDLBP (high density lipoprotein binding protein)
- TUBB (tubulin beta class I)
- MSN (moesin)
- ZNF337 (zinc finger protein 337)

Gene list: Human papillomavirus type 52 early protein (gene: E7)
